Organism: Xenopus tropicalis
Source: Alliance of Genome Resources disease annotations
Evidence codes: IEA electronic annotation

Associated genes (1):
- irf4 (interferon regulatory factor 4): implicated via orthology, IEA based on IRF4 (Hsa)

Disease: immunodeficiency 131
A primary immunodeficiency disease that is characterized by low IgM, IgG, and IgA serum levels, low plasma cell counts, abnormal T-cell subsets, and early graying of hair that has material basis in heterozygous or homozygous mutation in the IRF4 gene on chromosome 6p25.
Identifier: DOID:0061125
Synonyms: IMD131
Parent terms: is a autosomal dominant disease; is a primary immunodeficiency disease; is a lung disease
